GOBP_LUNG_CILIATED_CELL_DIFFERENTIATION
Homo sapiens, MSigDB 2026.2.Hs, GO biological process

lung ciliated cell differentiation

Exact source: GO:0061141

Members (5):
NFIB, IL13, FOXJ1, WFDC2, TP73
